Organism: Saccharomyces cerevisiae
Source: YeastEnrichr library GO Biological Process 2018
Set type: genes annotated to a Gene Ontology biological process

Genes (9):
- CDC14 (phosphoprotein phosphatase CDC14)
- CDC28 (cyclin-dependent serine/threonine-protein kinase CDC28)
- SPC98 (Spc98p)
- NDC1 (Ndc1p)
- SPC97 (gamma-tubulin-complex subunit SPC97)
- CIN8 (kinesin motor protein CIN8)
- BCP1 (protein-transporting protein BCP1)
- KIP3 (tubulin-dependent ATPase KIP3)
- KIP1 (Kip1p)

Set: mitotic spindle assembly (GO:0090307)
